# TCF7L1 (transcription factor 7 like 1)

Organism: Homo sapiens
Source: ChEA3 tissue library, ovary
Content: genes co-expressed with the factor in samples of this tissue

Co-expressed genes (300):
FOXP4 ZNF703 ROR2 TMEM132E VASN FOXD4 LRRC4B CASKIN1 TTYH3 ZBTB12 C1QL4 PCDH8 CD248 GRK1 LRRTM1 TSC2 NRXN2 KCNC1 SLIT1 ARX NOTCH3 GLIS2 DNAAF5 MEX3A MAPK8IP3
ALX4 FLRT1 SEMA3G ZNF786 SCN5A GPRC5B TNRC18 FOXD4L1 DVL3 RTN4R RP11-496I2.7 CENPVL3 PDZD4 ARHGEF17 CMTM5 CLIP3 CCDC78 MAFIP SPSB3 HS6ST1P1 TELO2 INTS1 PTPN23 PCDHB18P TRIL
SCARF2 NAA60 WDR86 LLGL1 C1QTNF4 GDF5 RAX2 SOX21 FAM171A2 GPR20 PRRT4 PCDHA2 WDR6 MXRA5Y ARMC5 RP13-395E19.2 RAB11B TPBGL FOXO3B PDK2 KRABD3 TCEA2 RPL5P7 RP11-697E2.12 NTN3
MAG AC012358.4 ISYNA1 CHTF18 B4GALNT4 VWFP1 KCP VAX2 SLC7A8 SSPOP MED12 FUS EBLN1 TRAPPC5 TSSK2 GLI2 ALK RBMXL3 RPTOR PYY RP11-49P4.7 VANGL2 KCNG3 ST8SIA2 AC007389.1
AL034550.1 PCGF2 CCDC71 FGFR1 LRPAP1 ZNF648 IRF2BPL TTYH2 NHLRC4 DPYSL4 AP000344.4 WDR24 XAB2 RP11-1212A22.1 SNHG33 PKD1P1 CTNNA2 GOLGA2P8 ZNF282 RP11-736N17.11 ZNF425 TECPR2 RNF26 CENPVL1 RP11-141O19.1
RP11-460E7.8 FZD2 PPY2P LHX1 CPNE6 ADAMTS10 SALL2 ZNF618 RP11-335E8.1 NT5DC2 ZIC4 SCAP PAX2 KCNH2 ATP2B3 CYP26B1 FBXL7 RHBDL1 CHAD ADRA1D RCOR2 MATN4 CHRNA1 DTX1 TGFB3
PTPRS PKD1P6 BTBD17 CPNE1 PCDHA1 ZBTB45P1 AC005336.5 KCNA5 HOXD11 CPXM1 DIO3 NCAM1 VWF FAM181A TMEM39B PNMA8B PHC1P1 NR5A1 EHMT2 USH1G KCNJ12 EHMT1 TCF3 FBN3 ZSCAN25
TSPAN32 OAF ZNF212 DUSP9 E4F1 GTPBP6 CSPG4P10 IDUA SV2B BRI3P1 NTHL1 ARHGEF40 PRKAR1B SEPTIN5 POLR2A HCFC1 GARS1P1 ZNF358 HNRNPA3 EXOC3L1 AC009517.2 ASPNAT MIB2 SLC18A3 PCDHB12
ADGRB2 ZNF853 AC112497.1 RAB40C MED16 ESPNL SGSH CHRNG ZNF598 MYADML2 RP4-539M6.18 NOTCH1 TRO GPR162 SIX6 TBKBP1 AC009336.19 CHERP EFEMP2 NGFR WNT9A CRAMP1 DUX4L33 RTL8C RP11-496I2.4
MGRN1 DLX3 CLCN7 EPHB4 NPHP4 LDB1 NACAD CGB1 KCNF1 SLC60A1 OR4E1 IFT140 AP2A2 MLST8 TLE5 AC079112.1 FAM43A RP4-800G7.2 CASKIN2 BRAT1 PIGQ CD276 CREBBP CDKN1C SNX21
DNASE1L2 PREX1 TUBB4A WFS1 ATN1 POU6F2 TRIM46 BRD4 RP11-262H14.5 KDM4B NEURL4 UNKL CBX2 CRHR2 RP1-137F1.3 ENHO CACNA2D2 KCND3 SLC13A4 PGAP3 DIPK1B MXRA8 OTOG KIRREL3 PTCH1
TBL3 INSRR MAMLD1 GAS1 KLHL21 CTDSP1 NELFB INPP5E ZNF687 BCAN DOC2B NOL4L FGFRL1 BRF1 PKDCC SAMD11 ZNF142 SEMA4C MOB2 GPR135 TMEM132A NCOR2 PDIA4 CAPN15 GPSM1
